Benzoyleneurea
Homo sapiens, Probes & Drugs

Targets (4):
- PARP1 (poly(ADP-ribose) polymerase 1): biochemical pActivity 5.09
- CA12 (carbonic anhydrase 12): biochemical pActivity 5.06
- CA9 (carbonic anhydrase 9): biochemical pActivity 4.86
- KDM4E (lysine demethylase 4E): biochemical pActivity 4.4
